Organism: Mus musculus
Source: miEAA, GO Annotations indirect mature

microRNAs (16):
- mmu-miR-133a-3p
- mmu-miR-15a-5p
- mmu-miR-186-5p
- mmu-miR-18a-5p
- mmu-miR-1a-3p
- mmu-miR-29a-3p
- mmu-miR-29b-3p
- mmu-miR-3065-5p
- mmu-miR-3090-5p
- mmu-miR-329-3p
- mmu-miR-346-3p
- mmu-miR-362-3p
- mmu-miR-362-5p
- mmu-miR-425-5p
- mmu-miR-466i-3p
- mmu-miR-494-3p

microRNA set: prostate gland stromal morphogenesis (GO:0060741)
